Organism: Homo sapiens
Source: Harmonizome dataset Reactome Pathways 2024
Set type: pathway
Association: protein-pathway associations from curated pathways
Measurement: association by literature curation

Genes (10):
TRPC5, NTN1, TRPC1, TRPC4, PLCG1, DCC, TRPC6, TRPC7, TRPC3, PITPNA

Gene set: Role of second messengers in netrin-1 signaling
Link: https://reactome.org/PathwayBrowser/#/R-HSA-418890
